GO term: negative regulation of miRNA-mediated gene silencing
Species: Gallus gallus
Database: Gene Ontology annotations
Description: A process that decreases the rate, frequency, or extent of gene silencing by a microRNA (miRNA).
Identifier: GO:0060965
Synonyms: negative regulation of gene silencing by microRNA; negative regulation of gene silencing by miRNA
Parent terms: is a regulation of miRNA-mediated gene silencing; is a negative regulation of post-transcriptional gene silencing by regulatory ncRNA
Regulates: negatively regulates miRNA-mediated post-transcriptional gene silencing
Child terms with annotated genes: target-directed miRNA degradation (2); negative regulation of miRNA processing (3)
Aspect: biological process
Evidence codes: IBA biological aspect of ancestor; IEA electronic annotation

Genes annotated directly (2):
- FMR1 (Fragile X messenger ribonucleoprotein 1): involved in, IEA
- DND1 (DND microRNA-mediated repression inhibitor 1): involved in, IBA; IEA

Further genes annotated to more specific terms (5):
- ELOB (elongin B)
- BCDIN3D (BCDIN3 domain containing RNA methyltransferase)
- PAPD4 (poly(A) RNA polymerase D4, non-canonical)
- STAT3 (signal transducer and activator of transcription 3)
- LIN28A (lin-28 homolog A)
